cardiac ventricle morphogenesis
Homo sapiens, Harmonizome dataset GO Biological Process Annotations 2023

The process in which the cardiac ventricle is generated and organized. A cardiac ventricle receives blood from a cardiac atrium and pumps it out of the heart. (Gene Ontology, GO_0003208)

Link: http://amigo.geneontology.org/amigo/term/GO_0003208
Set type: biological process
Association: gene-biological process associations from curated gene annotations
Measurement: association by literature curation

Genes (43):
- BMP10 (bone morphogenetic protein 10)
- BMP4 (bone morphogenetic protein 4)
- BMPR1A (bone morphogenetic protein receptor type 1A)
- CPE (carboxypeptidase E)
- DLL4 (delta like canonical Notch ligand 4)
- ENG (endoglin)
- FGFR2 (fibroblast growth factor receptor 2)
- FKBP1A (FKBP prolyl isomerase 1A)
- FOXF1 (forkhead box F1)
- GATA3 (GATA binding protein 3)
- GATA4 (GATA binding protein 4)
- GSK3A (glycogen synthase kinase 3 alpha)
- HAND1 (heart and neural crest derivatives expressed 1)
- HEY1 (hes related family bHLH transcription factor with YRPW motif 1)
- HEY2 (hes related family bHLH transcription factor with YRPW motif 2)
- HEYL (hes related family bHLH transcription factor with YRPW motif like)
- ISL1 (ISL LIM homeobox 1)
- JAG1 (jagged canonical Notch ligand 1)
- MEF2C (myocyte enhancer factor 2C)
- MESP1 (mesoderm posterior bHLH transcription factor 1)
- MYBPC3 (myosin binding protein C3)
- MYH6 (myosin heavy chain 6)
- MYH7 (myosin heavy chain 7)
- MYL2 (myosin light chain 2)
- MYL3 (myosin light chain 3)
- NOTCH1 (notch receptor 1)
- NPY2R (neuropeptide Y receptor Y2)
- NPY5R (neuropeptide Y receptor Y5)
- PKP2 (plakophilin 2)
- PROX1 (prospero homeobox 1)
- RBPJ (recombination signal binding protein for immunoglobulin kappa J region)
- SFRP2 (secreted frizzled related protein 2)
- SMAD7 (SMAD family member 7)
- SOX4 (SRY-box transcription factor 4)
- TBX20 (T-box transcription factor 20)
- TGFB1 (transforming growth factor beta 1)
- TGFB2 (transforming growth factor beta 2)
- TGFBR2 (transforming growth factor beta receptor 2)
- TGFBR3 (transforming growth factor beta receptor 3)
- TNNC1 (troponin C1, slow skeletal and cardiac type)
- TNNI3 (troponin I3, cardiac type)
- TNNT2 (troponin T2, cardiac type)
- TPM1 (tropomyosin 1)
